protein k48-linked deubiquitination
Homo sapiens, Harmonizome dataset GO Biological Process Annotations 2015

A protein deubiquitination process in which a K48-linked ubiquitin chain, i.e. a polymer of ubiquitin formed by linkages between lysine residues at position 48 of the ubiquitin monomers, is removed from a protein. (Gene Ontology, GO_0071108)

Link: http://amigo.geneontology.org/amigo/term/GO:0071108
Set type: biological process

Genes (18):
- ATXN3 (ataxin 3)
- BAP1 (BRCA1 associated deubiquitinase 1)
- OTUB1 (OTU deubiquitinase, ubiquitin aldehyde binding 1)
- OTUB2 (OTU deubiquitinase, ubiquitin aldehyde binding 2)
- OTUD4 (OTU deubiquitinase 4)
- OTUD5 (OTU deubiquitinase 5)
- OTUD7B (OTU deubiquitinase 7B)
- TNFAIP3 (TNF alpha induced protein 3)
- USP17L2 (ubiquitin specific peptidase 17 like family member 2)
- USP20 (ubiquitin specific peptidase 20)
- USP25 (ubiquitin specific peptidase 25)
- USP33 (ubiquitin specific peptidase 33)
- USP34 (ubiquitin specific peptidase 34)
- USP37 (ubiquitin specific peptidase 37)
- USP5 (ubiquitin specific peptidase 5)
- USP8 (ubiquitin specific peptidase 8)
- VCPIP1 (valosin containing protein interacting protein 1)
- YOD1 (YOD1 deubiquitinase)
